canonical Wnt signaling pathway involved in midbrain dopaminergic neuron differentiation
Homo sapiens, miEAA, miRPathDB GO Biological process mature

microRNAs (2):
- hsa-miR-34a-5p
- hsa-miR-181a-5p
